Organism: Mus musculus
Source: Gene Ontology annotations
Aspect: biological process
Evidence codes: IDA direct assay; IEA electronic annotation; IGI genetic interaction; IMP mutant phenotype; ISO sequence orthology; ISS sequence or structural similarity; NAS non-traceable author statement

Genes annotated directly (15):
- Abhd6 (abhydrolase domain containing 6): involved in, IMP PMID:24095738
- Akt1 (Akt serine/threonine kinase 1): involved in, ISS; IEA; ISO
- Ccdc3 (coiled-coil domain containing 3): acts upstream of or within, IDA (positively regulates lipid biosynthetic process) PMID:25605713
- Creb1 (cAMP responsive element binding protein 1): involved in, IGI with Crebl2 PMID:21728997
- Crebl2 (cAMP responsive element binding protein-like 2): involved in, IMP PMID:21728997
- Fam120a (family with sequence similarity 120, member A): involved in, ISS; IEA; ISO
- Hsd17b13 (hydroxysteroid (17-beta) dehydrogenase 13): acts upstream of or within, ISO
- Mlst8 (MTOR associated protein, LST8 homolog (S. cerevisiae)): involved in, NAS PMID:20670887
- Mtor (mechanistic target of rapamycin kinase): involved in, NAS PMID:20670887; IDA PMID:29232555; ISS; IEA; 1 more
- Rptor (regulatory associated protein of MTOR, complex 1): involved in, NAS PMID:20670887
- Sirt4 (sirtuin 4): involved in, IDA PMID:23746352
- Sorbs1 (sorbin and SH3 domain containing 1): involved in, IMP PMID:11001060
- Srebf1 (sterol regulatory element binding transcription factor 1): involved in, IMP PMID:21531336
- Tcf7l2 (transcription factor 7 like 2, T cell specific, HMG box): acts upstream of or within, IMP PMID:23260145
- Zbtb20 (zinc finger and BTB domain containing 20): involved in, IMP PMID:28327662

Genes annotated directly: involved in, IEA; ISO (6):
- Apoe (apolipoprotein E)
- Mlxipl (MLX interacting protein-like)
- Nr1h3 (nuclear receptor subfamily 1, group H, member 3)
- Pck1 (phosphoenolpyruvate carboxykinase 1, cytosolic)
- Ppara (peroxisome proliferator activated receptor alpha)
- Srsf1 (serine and arginine-rich splicing factor 1)

Complexes and other annotated entities (1):
- mTORC1 complex: involved in, NAS PMID:20670887

Further genes annotated to more specific terms (116):
Abcd1 Abcd2 Abcg1 Abcg4 Acsl3 Acsl5 Adgrf5 Adora2b Agt Anxa1 Apoa4 Apoa5 Apoc2 Apoc3 Avp Avpr1a Bmp6 Capn2 Ccn1 Cd74 Cga Chlsn Chp1 Cnep1r1 Ctdnep1
Cyp17a1 Cyp7a1 Dab2 Dgat1 Dgat2 Dgkh Edn1 Edn2 Elovl5 Enpp7 Erbb4 Fabp3 Fdps Fgf1 Fshb Gh Gnai1 Gpam Gpihbp1 Gpld1 Gpr146 Hnf4a Htr2a Htr2b Htr2c
Ifng Igf1 Igf1r Igf2 Il1a Il1b Insig1 Insig2 Kat2b Kat5 Kpnb1 Ldlr Lpgat1 Mapk1 Mapk9 Mbtps1 Mbtps2 Mc2r Mfsd2a Mid1ip1 Npy1r Nr1d1 Nr1h2 Nr1h4 Nr5a2
Paqr3 Pcx Pitpnm1 Pitpnm2 Pla2g3 Pla2g4a Pla2g6 Plaa Plch2 Plin5 Pomc Por Ppargc1a Prkaca Prkcd Ptgs2 Qki Rab38 Rdh1 Rdh10 Rdh16 Rdh16f2 Rdh19 Rdh9 Rgn
Scap Scarb1 Scp2 Sec14l2 Sirt2 Sirt3 Slc27a1 Slc45a3 Smpd3 Sphk2 Srebf2 Star Stard4 Tnf Wnt4 Zfp750

GO term: positive regulation of lipid biosynthetic process
Any process that activates or increases the frequency, rate or extent of the chemical reactions and pathways resulting in the formation of lipids.
Identifier: GO:0046889
Synonyms: positive regulation of lipid anabolism; positive regulation of lipid biosynthesis; positive regulation of lipid formation; positive regulation of lipid synthesis; positive regulation of lipogenesis; up regulation of lipid biosynthetic process
Parent terms: is a positive regulation of biosynthetic process; is a positive regulation of lipid metabolic process; is a regulation of lipid biosynthetic process
Regulates: positively regulates lipid biosynthetic process
Child terms with annotated genes: positive regulation of triglyceride biosynthetic process (19); positive regulation of steroid biosynthetic process (47); positive regulation of fatty acid biosynthetic process (31); positive regulation of phospholipid biosynthetic process (16); positive regulation of sphingolipid biosynthetic process (8); positive regulation of retinoic acid biosynthetic process (6)
